microRNA set: positive regulation of neural crest formation (GO:0090300)
Species: Gallus gallus
Database: miEAA, GO Annotations indirect mature

microRNAs (1):
gga-miR-221-3p
